# autosomal recessive intellectual developmental disorder 44

Organism: Rattus norvegicus
Source: Rat Genome Database disease ontology annotations
Evidence codes: ISO sequence orthology

An autosomal recessive intellectual developmental disorder that has material basis in homozygous mutation in the METTL23 gene on chromosome 17q25.

Genes annotated directly (1):
- Mettl23 (methyltransferase 23, arginine): ISO from OMIM; ISO from ClinVar PMID:24501276

Identifier: DOID:0081208
Synonyms: INTELLECTUAL DISABILITY, AUTOSOMAL RECESSIVE 44; mental retardation, autosomal recessive 44; METTL23-RELATED CONDITION; MRT44
Parent terms: is a autosomal recessive intellectual developmental disorder
